Gene list: calmodulin-dependent protein kinase activity (GO:0004683)
Species: Drosophila melanogaster
Database: FlyEnrichr library GO Molecular Function 2018
Set type: genes annotated to a Gene Ontology molecular function

Genes (10):
Strn-Mlck CaMKI Lk6 PhKgamma MAPk-Ak2 CG7766 CG8475 CG17528 CaMKII PEK
